Set: BIOCARTA_CARDIACEGF_PATHWAY
Species: Homo sapiens
Database: MSigDB 2026.2.Hs, BioCarta pathways
Description: Role of EGF Receptor Transactivation by GPCRs in Cardiac Hypertrophy. One of responses to increased blood pressure is cardiac hypertrophy through increased size of ventricular myocardial cells leading to increased thickness of the ventricular walls. Cardiac hypertrophy allows the heart to handle the increased stress caused by elevated blood pressure but is also a risk factor associated with heart disease. Cardiac hypertrophy results from cross-talk between G-protein coupled receptor signaling and the EGF receptor pathway. Several GPCR ligands are known to stimulate cardiac hypertrophy, including factors that regulate blood pressure such as angiotensin II and endothelin- 1. These factors stimulate phospholipase C through Gq activation, and the production of 1P3 and diacylglycerol second messengers. PKC-delta is activated by DAG and interacts with the metalloproteinase ADAM12. ADAM12 cleaves the membrane-bound HB-EGF to release soluble EGF ligand that activates EGF receptor in myocardial cells. EGF receptor activation downstream through small G proteins and the MAP kinase pathway ultimately leads to cardiac hypertrophy. Signals by GPCR ligands such as angiotensin II result in transcriptional translation of immediate early genes like fos and other genes involved in long-term remodeling of heart tissue and the physiological response to stress in the heart such as the atrial natriuretic factor. Factors such as the AKT kinase, reactive oxygen species (ROS) and NE-kB also are involved in signaling that leads to hypertrophy, although their role is not yet clear. Blocking this pathway at various steps may prevent heart disease through the prevention of cardiac hypertrophy, but may also have other consequences.

Members (18):
- MYC (MYC proto-oncogene, bHLH transcription factor)
- EDNRB (endothelin receptor type B)
- EGF (epidermal growth factor)
- PLCG1 (phospholipase C gamma 1)
- EDNRA (endothelin receptor type A)
- EGFR (epidermal growth factor receptor)
- AGTR2 (angiotensin II receptor type 2)
- ADAM12 (ADAM metallopeptidase domain 12)
- JUN (Jun proto-oncogene, AP-1 transcription factor subunit)
- RELA (RELA proto-oncogene, NF-kB subunit)
- AGT (angiotensinogen)
- PRKCB (protein kinase C beta)
- PRKCA (protein kinase C alpha)
- NFKB1 (nuclear factor kappa B subunit 1)
- FOS (Fos proto-oncogene, AP-1 transcription factor subunit)
- HRAS (HRas proto-oncogene, GTPase)
- RHOA (ras homolog family member A)
- EDN1 (endothelin 1)
